# CDC5L (cell division cycle 5 like)

Organism: Homo sapiens
Source: RegNetwork

Targets (331):
ATOSA CD9 MELK KRTAP23-1 MCM3 CDKN2A MAML1 NREP ADAMTS9-AS2 ASB11 NYAP2 RBM5-AS1 TENT4A APOOP5 TMEM69 ARSJ FBXO34 MIR1185-1 OTP CRNDE LOC100505716 CBLN2 MIR630 ADAMTS8 CSN1S1
MIR124-2 HOXD12 CASR MIR376A2 BCL11B ABL2 ORC2 LINC00900 CALD1 FAM81B STARD6 TANC1 ZDHHC17 MIR4723 ORC1 OR4C12 ZBED5-AS1 MIR5692B OR8D1 LOHAN2 LHX4 MINK1 UTP15 MIR423 MINDY1
RMST ODF1 MIR1178 GPR87 SNORD58B MID1 ALKBH6 SNORD90 CIZ1 CLEC1B MYT1L CLASP1 SLC8A1 NSRP1 HELT PPP1CA CHD6 COX7A2L CALML5 BAZ2B HOXA2 FHL1 MKKS TPI1 TMEM106B
BRIP1 SPRR4 DNAJC24 MIR1185-2 MOS ARL13A ANK3 DACH2 FGF14-IT1 TCEANC TTF2 MOAP1 ORC5 TCF4 TLE1 TBXAS1 KCTD1 MIR221 OGFRP1 ABI1 NHLH1 COLEC10 RUMY1 NFATC1 ST20-AS1
ATIC FAM13A-AS1 PLRG1 SNORD58C NSMCE3 CHTF8 SRGAP2B NUP93 PLAC1 PHOX2B YWHAZ MIR548A3 PLEKHH3 PDE3B C18orf32 MIR4319 DBN1 USP28 ZFP36L1 OR5K4 LGI1 HIF1A-AS2 MIR376A1 GFRA2 MIR30C1
ELMO3 CCDC138 DPY19L1 LOC100506071 TMPRSS11E MCEE IQCJ-SCHIP1 SCARNA23 ZNF503-AS2 MIR376C TENM1 OR5AK2 MARCHF4 FAM194C MFAP4 EMILIN1 BRINP3 DLC1 DDAH1 FOXE3 EYA1 UTP14C PALM3 PAX6 ADAMTS2
MIR5583-2 BBS12 OR4A47 MAGI2-AS3 ELAVL4 KCNE4 GTF2H1 TMEM178A LINC00670 SEC24A UBA1 SRD5A3 ADAM1A RPL17-C18orf32 NAA50 DMD HOXD3 DMRTA1 HOXA4 TNRC6C ATE1 PTPN22 LINC01126 LRRC19 SIAE
AGBL1 LPP LMO3 IFT80 HOXB7 RNU6-72P SVIL CNGA3 KAT6B HSF5 SPEN-AS1 DEFB4A PROCA1 OR8B8 PCSK2 ZMAT1 CUL3 MIR654 CAMK2A KCNQ1DN HAND2-AS1 MTG2 TMCC1-DT ARL15 HOXA13
ATF7 MCM10 SHH MPPED2 TAFA4 FOXA1 RORB INMT CFAP20 MIR196A2 LRP4-AS1 LINC01116 DACH1 VAV3 CDHR2 EIF2A OR9A2 OR56B1 OLFML3 SNTG1 HES5 FAM229B MIR124-2HG ZNF804A MET
MIR4307 SMAD7 TNNI1 SCML1 MIR3666 IQCJ MGLL ZFHX4-AS1 NR4A2 RNU6-28P SPX CDT1 ARL6IP6 MCM4 ZEB1-AS1 ENPP2 COPG2 EIF2B3 PXDNL MIR3660 GK CTTNBP2 PLEKHA8P1 SUMO4 TAFA5
ZNF827 WDR27 SRP14-DT NPAS3 DCX TNMD CIMIP4 PAX4 CPEB3 MEX3C NRAS MIR300 CIART CYTIP PTPRO FOXG1 GDA SLC35D2 CENPI ETV1 RPPH1 ANKRD13C-DT MIR376B MIR591 PTCHD4
MIR4762 GRID2 LRRC4C ZC4H2 SPDL1 IKZF2 LINC00520 MIR922 MCM5 BCL6 LINC01098 RUMY4 MIR222 PALS1 RCOR1 B3GALT2 LNPEP MIR4639 MEF2C PPP1R8 ZFHX3 NBN SNORD58A DENND4B NF1P2
MIR618 MPO YWHAG NRG1 LYRM9 INMT-MINDY4 MED19 VMA12 SLC39A10 MIR4715 RPS19 YIPF7 SOSTDC1 RAG2 DENND11 CDKN1A ADGRL2 SOX6 HAPLN1 TSC22D3 MIR548A1 ZMYND8 BDNF MIR218-2 TTLL5
LINC01102 SPANXD VPS8 OR8D4 RUMY2 PCDH9-AS3
